Organism: Mus musculus
Source: miEAA, miRWalk GO mature

microRNAs (3):
mmu-miR-301b-3p mmu-miR-19b-3p mmu-miR-340-5p

microRNA set: GO0030485 smooth muscle contractile fiber
